cognition (GO:0050890)
Rattus norvegicus, miEAA, GO Annotations indirect mature

microRNAs (10):
- rno-miR-206-3p
- rno-miR-342-3p
- rno-miR-124-3p
- rno-miR-290
- rno-miR-195-5p
- rno-miR-134-5p
- rno-miR-10b-5p
- rno-miR-376b-5p
- rno-let-7d-5p
- rno-miR-150-5p
